Organism: Homo sapiens
Source: Harmonizome dataset ESCAPE Omics Signatures of Genes and Proteins for Stem Cells
Set type: PubMedID
Association: gene-PubMedID associations by PubMedID of publication reporting gene signature
Measurement: association by data aggregation

Genes (1618):
LCP2, FRS3, ZP2, MYC, DNAJC13, ENGASE, SMTNL2, PLEKHG6, MYBPH, F2RL1, LEMD1, SLC4A3, SPARC, RLIM, SNAI1, CTNND1, SLC18B1, SPINT1, NLE1, FAM43B, JUN, CDCA7, IPO5, TRIO, ATAD1,
DDC, F13B, NTMT1, DEMA1, PPP6C, RAB1A, VWF, S1PR1, ARHGEF2, CKM, BCOR, OGT, URI1, TPRA1, PTOV1, KCNJ12, DHX58, MORC1, SPRY4, NINJ2, NFATC4, TP73, THOP1, STK40, PDGFRA,
DHRS11, NGFR, RBM15, UCP3, ISG20, ASAP2, AMACR, NOS1AP, VILL, PSAT1, RPS14, SLC7A1, ADGRA2, BEND3, HAP1, GPR25, YTHDC1, TEC, MAPT, TBC1D7, SLC28A3, PLIN3, SCEL, PPRC1, ARL6IP5,
AMOTL2, BMP7, H2AX, ZNF496, KLF9, NONO, LYG1, IFNAR2, ZNF502, ARRB1, LDLRAD3, PSTPIP1, PMAIP1, UPK3BL1, WHRN, LAPTM5, FAM124B, PAWR, TNS3, RBP7, SASH3, IRX2, MTM1, ZNF609, ADAR,
CRIP1, GRAMD1A, PCBP1, GDI2, TAX1BP1, GNPNAT1, ONECUT3, TMBIM1, AHDC1, VAC14, ZBTB8A, ZSWIM6, INHBB, CPEB3, ADNP2, LAMA5, OR7G3, SNORD12, PLOD1, TIPARP, TXNDC8, SERPINA3, SLC7A5, TMEM181, PARVB,
SMG7, TRAK1, DAPK2, TMEM87B, DARS1, MMP20, RIN1, TNFRSF21, BMP8A, THAP6, ADAMTS9, MUC1, SLC38A2, DLC1, OSBPL11, TEAD1, NUDT3, DNMT3A, TMEM53, NECTIN4, MYB, SNORA75, NOTCH1, DIP2C, ABTB3,
PUS10, CDH1, MANBA, KIF5A, SREBF2, MYADML2, FGR, CCNYL1, CEP68, CHD7, ZBTB2, MAPKAPK3, HNRNPR, VDAC1, SPP1, STX2, BLOC1S3, ZMYND8, KLK10, NPR1, BLNK, CTLA4, INSYN2A, NEURL1, PDLIM1,
INO80C, HSPB8, BCAR3, PCYT1B, RAB6B, ENO4, ARHGAP26, NOG, ELK3, PDCL2, RPN1, MSX2, DPYSL4, DCSTAMP, VSIG10, WNT9A, PLEKHA7, CDKL4, MED12, FNBP1, TSHZ2, DLGAP3, SLCO2A1, PTGR1, GINS2,
DDIT4, C8orf34, IER2, SAMTOR, SULF2, LLGL2, CDSN, COL6A1, STXBP1, SIRAL2, SDC4, NCAPH, GINS1, ZNF616, TTC19, EPOP, HELLS, RARG, DTX2, SIK3, GOT2, UTF1, COL14A1, GULP1, FBXO6,
TLE2, CCDC60, DRD3, HINFP, SENP2, GLOD5, FOXN2, SLC37A1, NFE2, CKAP4, ARL14EPL, TICRR, TMC5, UPK3B, SLC44A1, LY6G6E, THAP2, CPSF6, FZD7, MSGN1, ARHGEF17, ACKR4, GSTM1, CHIC2, ATN1,
FOXD3, TNRC18, CHAC2, GTF2IRD1, S100A14, TBC1D10B, LDHAL6B, LRRC34, HBP1, BARHL1, CD47, RIF1, CAMK2B, PIGL, CGA, MC1R, VCAN, CAMK1D, SLC35G1, TLN2, KLF2, MIR145, GFI1B, KRCC1, SNX32,
BCAR1, REEP3, CALM2, PAFAH1B3, ABCB6, PMPCB, CACNA1B, LATS2, FGD1, HCK, ZDHHC18, CCN1, YWHAQ, PRPF18, EIF1, RAB20, C16orf78, MATN2, TMEM220, STXBP3, FNTA, GPX8, NAF1, ENOX2, RASSF1,
CALM1, SHROOM3, ERAP1, MCTP2, CCDC138, TTYH1, MDFI, SNORD88A, OC90, SS18, SMIM23, BARX2, NPEPL1, RPS6KA1, ULK1, FLT1, IL6ST, HUNK, TAC4, SSH1, TLE4, SHANK3, DMBX1, DNAH1, FGF1,
CHD9, FBXO27, IL17D, LRATD1, SYT2, KLF13, THOC7, ALDH1A2, FHIP2B, FOXH1, CRADD, OPA3, MED13L, MAP2K1, PPP1R14A, CORIN, PORCN, TRAF1, DOCK9, EED, YBX1, CD109, TEAD3, CBX7, KIRREL1,
JARID2, TMSB4X, KCNJ1, TCEA3, ADAMTSL4, CDC42EP4, GPR39, NSUN5, VSTM2L, PIGY, ANXA11, GJD3, FAM53A, LOXL4, AGRN, CA2, RAN, C1QL4, BMX, NEK9, NOS1, PPP1R1A, SCD5, TCF25, ENO1,
ELF4, ARRDC3, MAD2L1, ETV4, ANKRD63, CLASP1, DNAH8, INF2, OPLAH, GLUD1, GPD2, STAG2, CXorf65, TM9SF4, RNF24, NFAT5, KIF11, THAP12, ZDBF2, DIAPH3, ISG15, GPRC5A, SOX9, RPS19, SALL1,
HERC1, UBE2D2, APOBEC2, HOXA1, ACVR1B, OR5M9, NMUR1, ZBTB1, JUP, TRERF1, LAMA1, CIDEA, ARID5B, CCNC, DDR1, PLEKHF2, H2AZ1, EEA1, STARD13, ATG7, COA7, LMX1B, MGMT, HDGF, FGF18,
ARHGAP32, FAM81A, PHC3, STYX, LY86, EEF2K, SGK1, DNAJC7, SEMA6C, SPRED2, PTPN13, PRDM1, SLC25A17, SCAMP5, PHEX, KIF9, SNX24, CHRM4, ATG14, KTN1, DACT2, NCOA3, BMP4, ACKR1, MIR128-2,
KIF5B, ROR2, USP28, GSR, CDX4, RAC2, PCDH7, IFNAR1, TCF7L1, MRPL12, DCLK2, PSORS1C2, MAP3K7, RABIF, MDM4, CARD11, PIK3IP1, COX4I1, PANK3, FAT1, CDK5R2, CDC42EP3, LGALS8, PLCXD1, IP6K2,
IQCK, SOCS3, GET4, SRSF3, NTN4, PRKAR2A, NECTIN3, UBE2Q1, PLCD3, PREX1, DYNLT1, BCL3, MED14, HEBP2, ABCA4, DUSP29, KCNJ8, SLC9A9, MGAT5, SH2D4B, TMEM79, RAX, USP7, KLHDC7A, SLC8B1,
ABCB10, RAB12, PDE8A, ANKS1A, TNP1, EXOC6, CLOCK, SALL4, EOMES, NAGS, UBE2G2, OTUD7B, LRP1, SHB, IZUMO1R, TMC1, CA13, RARRES1, BORCS5, NTPCR, C19orf81, PLXNB2, ADGRB2, PKP4, BCAS2,
WIF1, PPP1CC, RBM38, HAS3, SLC5A1, YARS2, FN1, PAQR5, LONRF2, ODAD4, ATP5IF1, CTNNAL1, WASF2, TMEM131, CLMB, CACNA2D1, DNASE1, ZNF423, PHOX2B, ID3, ACTB, TXN2, MRPS27, NEAT1, IGSF21,
RPL38, BST1, PAFAH1B1, RHPN2, MSI2, TMEM245, LAMC2, GSC, PIM3, NRIP2, KIZ, NCAM1, HUS1B, JAKMIP1, SH2D4A, MYH9, KRT14, HOXB13, REC114, MREG, RNF19A, TBC1D1, RRP1, TTN, MTOR,
P3H3, POLR2M, SLC12A7, CSRP1, GPR158, TBC1D13, LMO1, CXXC5, STMN1, DCDC2, CLDN4, SLC26A5, RDH14, UCK2, IARS2, C9orf50, BDNF, SMARCC2, MRPS12, ITGA1, EYA3, IGF2BP2, FEM1B, GNA14, BST2,
GAN, HSPA8, HRH2, MMP9, IGF2BP1, CHST8, GNAS-AS1, ZNF516, HERC4, ANKRD10, PHLDA1, CLMN, CCDC162P, SPHK1, PTP4A2, TLR5, HK2, SLC2A3, ADAM19, TRAPPC10, FBXL9P, NFE2L2, DSP, OR10AD1, TENM4,
UBA1, NPPC, MOV10, MRM3, INTU, NACC1, FOXI3, CCDC171, EVX1, CLRN1, SLC27A3, STK25, B3GNT7, MTCL1, HSPB1, ARHGEF10L, GNAI2, STK3, KLF3, HEXIM1, ERF, MARCKS, ADCY9, PRKCA, SUFU,
KIF1B, PLEKHA5, ANO10, SLC17A9, MLLT6, SNX10, SIPA1L2, SPRY2, FGD2, SSR2, BHLHE40, FAM163A, ST6GALNAC6, SMPD3, PLA2G4E, SRGAP3, PMFBP1, UNC5B, PPM1A, RARA, BTN2A2, ANKRD2, TNNI1, NHSL1, NRP2,
BZW2, ARID3A, PSMF1, MICAL1, BANP, HAS2, NME7, EHMT1, NTN1, CDC20, GPR37L1, RREB1, REL, NECTIN2, CLTA, CCDC88C, TTC7B, RPS4X, SEC14L1, UBXN7, SREK1, CHD6, EPHA2, WNT8A, OXGR1,
MIR103A1, GADD45B, LRRC2, PCMTD1, RNF44, ARL15, SRP54, MYCL, GRAMD2A, MEA1, ZBTB12, DCBLD1, SNRPA, INTS3, KLHDC4, UCKL1, DNAAF6, HOXB1, ABCC4, GRAMD2B, SLC6A6, ATP5PO, IGFBP2, AMD1, DLG3,
APOD, ZNF280C, TULP2, HACL1, FREM2, WTAP, CTSD, COPS8, APLP2, B4GALT5, SLC1A5, PROC, CACNG6, SLC23A2, MIR135B, GNA13, UBAP2, ZC3H10, SRRM3, PJA1, XRN2, FABP3, PREP, UHRF1, ARHGAP8,
SPSB4, AKAP7, SLC25A1, LDHA, C9orf85, TPI1, MYO18A, HS3ST3B1, CCN6, TAF8, PTPRF, AJAP1, SOX11, YBX3, CMAS, TET2, MACROH2A2, TGM1, FSCN1, FGFR4, MBP, CSPG5, HIC2, NIPA2, ANXA5,
ZNF569, KAT7, EMILIN2, ETL4, CHST3, HES1, METTL16, TNF, PHF12, TM6SF1, GPC4, ZNF385A, AK7, PDGFA, CRMP1, NFKB2, NOVA2, TNIP3, GJA1, DNAJC1, KLF5, RBPMS, SH3PXD2A, FOXA2, ARMC2,
BOC, ODAPH, VPS26A, SMIM19, CITED1, TIMP3, HAAO, LY96, SCMH1, SLC10A7, TBCA, LGTN, UPP1, FUNDC1, PDCD7, HM13, PPARD, FBXL14, PRR7, ANPEP, DHX9, TBX3, TGIF1, ETNK1, RAPGEF4,
TRH, SLC22A7, CAPNS1, ACTRT3, NFE2L3, MAP10, KCTD15, ZNF184, EPAS1, RPTOR, MZT1, DMRTA2, SOX2-OT, TFCP2L1, RAI14, IRAG1, CDKN1B, DNAJC28, XPNPEP1, ZNF280B, UNC5CL, MRPS23, COL18A1, XIST, ATP6V1C1,
UBL3, UBXN10, KIT, MTA3, ABCG1, DNAJA2, TRIM25, KARS1, MOAP1, COMMD7, CDC50B, DNMBP, OIT3, RACGAP1, FAM110A, SH3BP4, FLJ22184, ZIC3, HMGCR, OR7A17, GSX2, BBX, SGCE, SERP2, CCDC160,
ITPKC, NOCT, ABCG8, NDUFV3, LHFPL7, GLRX5, MIR296, TACC2, SDHAF4, C9orf152, WAPL, SARS2, NYX, INPP4A, OPRD1, PTGS1, MKRN1, EBP, NSD3, MYCN, LUZP1, NAPRT, RAI1, BRD2, EPHA4,
POU1F1, OGDHL, FLRT3, C11orf68, KATNAL1, AP4S1, NIPSNAP3B, YJU2B, STK10, INTS7, ANXA6, PIGV, PGS1, GGTA1P, PSME4, SNURF, GPBP1, RTBDN, BEX3, UGDH, PODXL, RASGRP2, NFIB, RYBP, AACS,
SHISAL1, PAX8, INSC, ZMYM3, SLC26A11, RBFA, NOL9, NR4A1, ADGRD1, CDK6, GPR142, FMR1NB, NEU1, RBPMS2, TUBA1C, ENTREP1, CDX1, LRP2, RP2, EIF4A3, STMN2, AFAP1L1, RBM25, TIMM22, MACROH2A1,
DET1, PRELID2, RPA1, PUM1, ANKRD50, KPNB1, NSUN7, CASQ2, SLC35E4, MEOX1, EYA2, NUDT4, PSD2, EHMT2, ATP6V0A1, PRTG, HYAL1, LBX1, PIK3AP1, DUSP12, SHC1, PPP1R9B, SDCBP2, ING2, FBXO15,
PLXDC1, BRD4, SCGB1C1, AUTS2, KHDRBS1, MIR568, FER1L4, CMIP, RBFOX2, GNG2, STOML3, SLC60A2, TNFRSF13C, KLHL8, ALPL, ALDH3A2, MROH9, NEDD4L, SIGLEC1, EFR3A, ABHD11, STAP2, ARHGAP33, STK17B, RDH10,
CNOT6, RFNG, CBFA2T2, SEZ6, DICER1, TIMP1, ITSN1, CAMK2N1, EIF4E1B, LEKR1, CIPC, PIM1, SVIL, MRPS33, LIMCH1, CPSF4L, RFXAP, TESC, DNMT3B, PURA, TET3, SLC7A7, MAPK13, MARK1, CPE,
LAMTOR1, RIC8B, MPIG6B, COX10, SIK1, PTGIS, TCTA, ANXA2, SPATA24, ZXDC, BRD1, ANKRD35, HSPA4, ABCB8, CSRP2, HSPG2, RYR2, CD9, GTSE1, GADD45A, CHD2, HABP4, ARHGAP21, TJP3, H1-9P,
SMARCD1, MAP7D1, RHOF, FBXO36, CHMP1B, RTKN2, CYB5B, MYLIP, GRHL3, MED9, CYP46A1, PAX6, PPFIA1, LRFN1, DAB2IP, CRP, TMEM11, RBM28, GALNT2, SPARCL1, MEG3, RARS1, RAPGEF1, OSBPL9, HSD17B2,
SP3, NIBAN2, PNRC2, XKR5, DHX40, LMOD3, MIR761, KCNK5, NFU1, LNX2, DCUN1D3, LRRC36, RALGPS2, BHLHA15, KATNBL1, TERF2IP, POMGNT2, SLC16A9, SARS1, CPNE5, RAD54B, IQGAP1, ADGRA3, ASXL1, PLTP,
FIS1, SOX2, KLF10, SNORD73A, MAPK1IP1L, CERS6, SETDB1, SRSF9, CSNK1E, FLVCR2, MAN1C1, PRDM2, TSACC, BCL9L, LRRC28, MGAT5B, PROM1, TRIM8, AQP11, UBE2Z, SLC35F2, SCD, NKX6-2, EPB41L4B, AEBP2,
USP20, GTF3A, KCNJ2, CDS1, FGF6, ITPKB, IREB2, TFAP2A, LPP, ITGA5, ZFHX3, REEP1, LYRM9, TMPRSS5, ACP5, PPP1R21, TTLL3, AKAP1, ZNF335, DHX32, PARP16, BBS1, SMIM12, AKAP12, FCHSD2,
GAB1, CAPN3, MTMR3, GRSF1, TLE6, IDH3B, B4GALT1, ADAM12, POGLUT1, PCDHGA12, PTMS, MYL11, PTBP1, NIPAL2, PTPRS, TMEM120B, EDN2, GTF2I, ILDR1, PDPN, ENC1, SMAD7, HAPSTR1, CDK15, CAND1,
CLIC5, DAPP1, GJB1, FGF21, MVB12B, SBK1, OR2H2, AQP2, IDO1, HSPB3, BUB1B, ZNF608, BTRC, FAM111A, RHOU, CCND1, DYSF, INO80, TRIM6, LIFR, SLC44A3, SERTAD1, RPN2, MRPL51, NSD1,
SIX2, NHSL2, IL25, KDR, LAS1L, FGFR2, RAP1GAP2, TOP2B, PRICKLE2, DHRS7, SMAD6, PIEZO1, TJP2, NCCRP1, ALDH2, SIX3, TDRP, LRPAP1, MCF2, BDKRB2, PVT1, NACC2, ZFP1, KDM6B, CLTC,
POMP, UNC119B, CHMP2B, DEDD2, GPRC5B, RIN3, DIS3L, FAM199X, GNB4, ACTN4, AGPAT3, INIP, NT5C2, MDFIC, KCNQ2, BNIP3L, KLHL15, ETV5, TOB1, TNK2, DNAI7, SORBS1, CYB5R1, CXCR3, MDGA1,
TOE1, TXNRD1, CTBP2, FUBP3, ERGIC1, TPD52, HCRTR2, HK1, HPS3, SLC25A5, KDM3A, BAMBI, GTF2A1, GOLGA8A, SIRPA, DNAJC6, NEUROG3, RHOA, G3BP2, LEF1, HMGB3, ADAD2, MIR99B, SNORD11, NDRG2,
USP2, TLCD5, INSL3, SOX13, DNAJB1, FNDC3B, BTG1, LAX1, APOLD1, CGNL1, TMEM40, CCDC28A, CLTB, HNRNPF, TBC1D9, CLINT1, LMCD1, ROCK2, ZP3, FLYWCH2, PSEN2, SLC30A2, CDS2, TMEM177, SASH1,
TRPC4AP, ARID1B, TRAM1, MYH10, BCAS1, OSER1, MIF, EZH1, PHF13, BNIP1, GLRX3, HDAC6, ARL4C, PRICKLE1, ZBTB7B, LMTK2, RGMA, NLK, DNAAF3, ATG13, TLE3, PCNX2, GLIS3, ADGRE5, MIDN,
MAGEB16, TNS1, NCOA7, EZH2, GJB4, ARHGEF11, PDK1, PGPEP1, IL6R, STARD8, TJP1, MAX, C2CD2, RAB5A, MIR10A, TBC1D16, OAS1, RAP1A, SMAGP, WNT3, FHOD1, ZC2HC1A, PLCG2, IFITM1, KLF4,
ZNF281, ACKR3, PEA15, SLC35F3, POU5F1, MACROD1, MYH13, ZBTB45, IRF8, CDH10, SEC16A, GLI2, PIRT, KCNC2, CDK19, LIN28A, MIDEAS, IDO2, TNPO3, PITPNM2, RRAGD, DLGAP4, TOM1, LRRC9, ANKRD11,
ZC3H12A, FBRSL1, SPRED3, GPR4, SLC4A1, TSPAN9, BICRA, VEGFA, SMARCAD1, RPL14, C6orf15, MKLN1, TMEM64, MIR365B, MTSS2, TMEM260, SUSD6, IRGQ, RNF220, HS6ST2, GATA4, CFP, ERMP1, UGCG, SFR1,
PCBD1, UBXN11, SRC, ATL2, TIGAR, NFATC3, PECAM1, SLC12A4, ENAH, SHLD2, FLOT1, SCAF4, MECP2, TMEM45B, POLR2J, CPZ, LRP11, NDUFA8, ASNS, ADPRH, PGLYRP1, ZBTB43, ADGRL1, MBIP, SPESP1,
FGFBP1, TATDN2, HABP2, PGA5, SRCIN1, ZNF518B, FOXP4, MRPL52, KRAS, JAK3, ASS1, CHST15, FBXL17, CAMTA2, DUOX1, SFI1, FAM169A, TSPAN33, ETFRF1, AIRE, GGA2, RPS26, DOK5, ITGA6, MFGE8,
ARHGAP23, CCDC33, LAMB1, CYTH1, NXN, PROSER2, KANK4, DCTN6, ELFN1, GRIN2A, DLEU7, CRTAC1, SBSN, NFYB, LYPD6B, FAM43A, TMEM184B, NAV1, PALM2AKAP2, CPNE2, AOX1, KCMF1, ATP6AP2, RND2, PBX3,
FGFR1, NT5E, NSD2, XBP1, GABRE, FXYD6, TMOD3, OLFML2A, IRF2BPL, CD74, RASSF3, STON1, PNP, PTCH1, CD2, MTNR1A, RYR1, MYOF, SPACA7, FOXK1, ABCE1, HSD17B3, NPTX2, KLHL5, FRMPD1,
SEMA4B, RNF111, MARK3, PLAUR, PLRG1, NDRG4, SLCO4C1, APOL6, PIAS1, USP27X, PRDM14, MND1, LARP4B, SLC26A9, SYNGR1, ASCC1, E4F1, AFF1, LAMC1, KAZN, NCF2, ATF7IP2, TUBB3, POLR3G, RAB3GAP1,
SPIN1, DOLPP1, EIF4H, VANGL1, GRIN1, SESN2, NKX6-1, ALPK3, PRAG1, DYRK3, CD14, CRY2, DIAPH1, SNORA69, SOX1, YWHAZ, DHX35, ARHGEF16, RAB4A, GPT2, CCDC62, PPP1R9A, NINL, TUBB2B, DDX52,
UBE2H, EIF4G3, CDK17, EML1, TMED1, WDR70, TRAF6, CCNJL, VPS37D, EIF4E2, TFE3, WWC2, ZCRB1, LIF, CASZ1, PTPN14, SPIRE2, COTL1, STX11, PRX, TAGLN2, DKK3, RBBP7, PABPN1L, PAX1,
PDIA5, MCHR1, ABRA, ATP2A2, CEMIP2, PON2, STK38, SYT13, TEAD4, ST6GALNAC3, AGTRAP, ZNF274, CTDSPL, SNTB2, LYRM2, TNFAIP2, SPRED1, PARVG, LDHD, GGT7, ZBTB7C, FRA10AC1, SEMA4D, TRIM62, GFOD1,
LRIG1, CACNA2D3, UBC, IL17B, OXA1L, PTP4A3, SLC7A8, MYO1E, SNX11, CNOT2, DEPDC1B, OTX2-AS1, NMNAT2, ELN, SULF1, TRIM24, ZFP36L1, RPLP0

Gene list: ChIP_PRDM14_21183938
Study: PMID:21183938
